Organism: Saccharomyces cerevisiae S288C
Source: Saccharomyces Genome Database phenotype annotations

Genes whose perturbation gives this phenotype (1):
- PHM8 (bifunctional nucleotidase/lysophosphatidic acid phosphatase): null, classical genetics, phosphate starvation, levels of LPA reduced 1.4 fold after phosphate starvation compared to 3-fold reduction in wild type PMID:18234677

Phenotype: chemical compound accumulation: increased (lysophosphatidic acids)
Parent terms: is a chemical compound accumulation: increased
